Organism: Caenorhabditis elegans
Source: Gene Ontology annotations
Aspect: molecular function
Evidence codes: IBA biological aspect of ancestor; IDA direct assay; IEA electronic annotation; IMP mutant phenotype; IPI physical interaction; ISS sequence or structural similarity; TAS traceable author statement

Genes annotated directly (37):
- fkh-9 (Forkhead transcription factor fkh-9): enables, IMP (has input vit-2) PMID:26963674; IBA
- ceh-43 (Homeobox domain-containing protein;Homeobox protein ceh-43): enables, IMP (has input cat-2) PMID:23788625; IEA; IBA
- hlh-6 (Helix-loop-helix protein 6): enables, IDA PMID:18927627
- pal-1 (Homeobox protein pal-1): enables, IDA PMID:19261701; IEA
- hlh-2 (Helix-loop-helix protein hlh-2): enables, IDA PMID:19632181; IPI with hlh-15 PMID:19632181
- rnt-1 (Runt-related transcription factor rnt-1): enables, IMP PMID:17933794; IBA
- mab-31 (Male abnormal protein mab-31): enables, TAS PMID:37732316
- hlh-1 (Myoblast determination protein 1 homolog): enables, IDA PMID:19261701; IBA; ISS PMID:2175254
- ceh-24 (Homeobox protein ceh-24): enables, IEA; IBA; ISS PMID:9425137
- tbx-7 (Putative T-box protein 7): enables, IBA; ISS PMID:7774921
- pop-1 (Protein pop-1): enables, IDA PMID:10952315; IBA
- hlh-15 (Helix-loop-helix protein 15): enables, IEA; ISS; IBA
- hlh-4 (Helix-loop-helix protein 4): enables, IDA PMID:19632181; IBA
- unc-86 (Transcription factor unc-86): enables, IDA (has input mec-3) PMID:7664734; IEA; IBA
- elt-1 (GATA-type domain-containing protein;Transcription factor elt-1): enables, IDA PMID:19591818; IDA PMID:7473742; IBA
- ets-4 (Transcription factor ets-4): enables, IMP (has input svh-2; part of positive regulation of axon extension involved in regeneration) PMID:26484536; IBA
- ceh-28 (Homeobox protein ceh-28): enables, IEA; IBA; ISS PMID:9425137
- hlh-30 (Helix-loop-helix protein 30): enables, ISS; IBA
- elt-2 (Transcription factor elt-2): enables, IDA PMID:14573471; IMP (has input vit-2) PMID:26963674; IBA
- mec-3 (Mechanosensory protein 3): enables, IDA (has input mec-3) PMID:7664734; IEA; IBA
- hbl-1 (C2H2-type domain-containing protein;Hunchback-like protein): enables, IBA; ISS PMID:9917360
- lim-4 (LIM/homeobox protein lim-4): enables, IMP PMID:16168406; IBA; IEA
- egl-13 (HMG box domain-containing protein;Transcription factor egl-13): enables, IBA; ISS PMID:9834196
- egl-44 (TEA domain-containing protein;Transcription enhancer factor-like protein egl-44): enables, IBA; ISS PMID:11274062
- dcp-66 (Transcription factor dcp-66): enables, IMP PMID:16159881; IBA
- atfs-1 (Stress activated transcription factor atfs-1): enables, IMP (part of mitochondrial unfolded protein response) PMID:25773600
- pha-4 (Defective pharyngeal development protein 4): enables, IMP PMID:9584117; IBA
- ceh-27 (Homeobox domain-containing protein): enables, IEA; IBA; ISS PMID:9425137
- sptf-3 (Specificity protein transcription factor 3): enables, IDA PMID:21884786; IBA
- pros-1 (Homeobox protein prospero homolog 1): enables, IBA; ISS PMID:7909177
- cebp-1 (CCAAT/enhancer-binding protein homolog 1): enables, IMP (has input svh-2; part of positive regulation of axon extension involved in regeneration) PMID:26484536; IBA
- lin-22 (Helix-loop-helix protein lin-22): enables, IBA; ISS PMID:9247331
- daf-16 (Forkhead box protein O): enables, IMP (has input vit-2) PMID:26963674; IBA
- egl-46 (Transcription factor egl-46): enables, ISS PMID:11274062
- tbx-8 (T-box transcription factor tbx-8): enables, IBA; ISS PMID:7774921
- tbx-9 (T-box transcription factor tbx-9): enables, IBA; ISS PMID:7774921
- fax-1 (Nuclear hormone receptor family member fax-1): enables, IMP PMID:10648229

Genes annotated directly: enables, IBA (203):
ceh-32 btbz-2 elf-1 klf-2 ceh-100 lin-1 atf-6 ceh-36 xbp-1 ces-1 daf-14 snai-1 ztf-25 odd-1 C52B9.19 sta-2 unc-98 plp-1 pzf-1 lin-31 fkh-8 fkh-2 cebp-2 sma-9 tbx-40
pes-1 ceh-38 ceh-87 dmd-9 ets-9 nfya-1 ceh-48 ceh-49 gei-3 tbx-11 end-3 egrh-2 pax-2 ztf-1 zip-11 pax-3 svh-5 F19F10.1 scrt-1 med-2 fos-1 sptf-2 tbx-43 mab-9 hlh-12
dac-1 tbx-35 hlh-17 nfyc-1 tra-1 dmd-6 H16D19.3 ets-8 C41D11.3 hinf-1 med-1 egrh-3 sta-1 fkh-6 hlh-10 tbx-33 elt-6 klf-1 ztf-14 unc-130 fkh-7 daf-8 lin-48 plp-2 dpl-1
jun-1 sbp-1 ztf-15 tbx-34 spr-4 let-381 zip-4 dmd-4 crh-1 hif-1 hlh-13 cnd-1 tbx-38 tbx-2 pax-1 daf-5 efl-2 hlh-28 lag-1 aha-1 duxl-1 tbx-32 hlh-27 ceh-39 sem-4
hlh-29 atf-8 ceh-99 ceh-21 nfi-1 T12G3.2 nfx-1 crh-2 hlh-26 mls-1 sdc-1 tbx-30 zip-8 ceh-51 dmd-10 npax-3 efl-3 elt-7 nhr-6 egl-38 atf-7 nfya-2 mml-1 nfyb-1 ngn-1
fkh-10 ztf-29 sprp-4 hlh-19 unc-3 ets-7 eor-1 F56D1.1 dmd-5 T07D10.3 let-607 hnd-1 tbx-42 elt-3 cky-1 hlh-14 sknr-1 hlh-11 fkh-4 mef-2 hlh-32 hlh-8 sea-1 M03D4.4 tbx-37
sma-4 tbx-39 npax-2 mab-3 C04F5.9 syd-9 end-1 ces-2 ref-1 sma-3 zip-2 ceh-88 ccct-1 ast-1 zip-6 tbx-41 hlh-16 C34B4.2 ref-2 dve-1 ceh-74 egrh-1 ztf-17 dmd-7 lsy-27
zip-5 gldi-8 efl-1 cdc-5L hlh-31 mdl-1 ceh-53 klf-3 ztf-28 maf-1 fkh-3 C34H4.5 skn-1 tbx-31 hlh-3 egl-18 hlh-25 let-391 lin-32 ets-5 mxl-2 szy-5 daf-3 sma-2 ham-2
daf-19 tbx-36 dmd-8

Genes annotated directly: enables, IEA (12):
ceh-1 ceh-12 ceh-13 ceh-19 ceh-20 ceh-40 ceh-60 ceh-62 ceh-63 nob-1 pag-3 pha-2

Genes annotated directly: enables, IEA; IBA (47):
- ceh-34 (Homeobox protein ceh-34)
- eyg-1 (Homeobox domain-containing protein)
- ceh-9 (Homeobox protein ceh-9)
- ceh-45 (Homeobox domain-containing protein)
- ceh-33 (Homeobox protein ceh-33)
- unc-120 (Serum response factor homolog)
- dsc-1 (Homeobox protein dsc-1)
- ceh-10 (Homeobox protein ceh-10)
- ceh-31 (Homeobox protein ceh-31)
- mls-2 (Homeobox protein mls-2)
- vab-15 (Homeobox protein vab-15)
- ceh-2 (Homeobox protein ceh-2)
- irx-1 (Putative iroquois-class homeodomain protein irx-1)
- ttx-1 (Homeobox protein ttx-1)
- ceh-54 (Homeobox domain-containing protein)
- unc-30 (Homeobox domain-containing protein;Homeobox protein unc-30)
- vab-7 (Homeobox protein vab-7)
- ceh-18 (Homeobox protein ceh-18;POU domain protein)
- egl-5 (Homeobox protein egl-5)
- ceh-23 (Homeobox protein ceh-23)
- ceh-8 (Homeobox domain-containing protein;Homeobox protein ceh-8)
- ceh-30 (Homeobox protein ceh-30)
- zfh-2 (Zinc Finger and Homeobox;Zinc finger homeobox protein 4;Zinc finger protein)
- unc-42 (Homeobox protein unc-42)
- php-3 (Homeobox protein php-3)
- alr-1 (Homeobox ARX homolog alr-1)
- ceh-37 (Homeobox domain-containing protein;Homeobox protein ceh-37)
- ceh-22 (Homeobox domain-containing protein;Homeobox protein ceh-22)
- ceh-14 (LIM/homeobox protein ceh-14)
- unc-39 (Homeobox protein unc-39)
- tab-1 (Homeobox domain-containing protein)
- mab-5 (Homeobox protein mab-5)
- lim-6 (LIM/homeobox protein lim-6)
- ceh-5 (Homeobox protein ceh-5)
- zag-1 (Zinc finger E-box-binding homeobox protein zag-1)
- vab-3 (Paired box protein 6 homolog)
- lim-7 (LIM/homeobox protein lim-7)
- lin-11 (Protein lin-11)
- ceh-44 (Homeobox protein cut-like ceh-44)
- ttx-3 (LIM/homeobox protein ttx-3)
- ceh-16 (Homeobox protein engrailed-like ceh-16)
- unc-4 (Homeobox protein unc-4)
- ceh-7 (Homeobox protein ceh-7)
- cog-1 (Homeobox domain-containing protein)
- ceh-6 (Homeobox protein ceh-6)
- ceh-17 (Homeobox protein ceh-17)
- lin-39 (Homeobox protein lin-39)

Complexes and other annotated entities (1):
- E2F1-DP1 transcription factor complex: enables, IDA PMID:23347407

Further genes annotated to more specific terms (104):
nhr-7 nhr-91 daf-12 ztf-6 nhr-168 C09F5.3 pat-9 nhr-36 nhr-176 Y37E11B.1 gmeb-3 egl-43 pqm-1 grh-1 che-1 nhr-67 aptf-2 nhr-23 nhr-111 ztf-23 nhr-49 aptf-4 nhr-141 unc-62 nhr-204
C27A2.7 nhr-47 nhr-149 nhr-147 nhr-206 nhr-236 odr-7 nhr-173 zfp-2 blmp-1 nhr-41 aptf-1 spe-44 nhr-148 gmeb-1 nhr-60 nhr-40 nhr-1 nhr-136 lin-29 sem-2 zfp-3 nhr-277 zgpa-1 nhr-137
nhr-93 nhr-100 nhr-85 nhr-229 nhr-25 cec-10 nhr-129 nhr-258 nhr-68 nhr-10 nhr-221 unc-55 lst-5 nhr-101 atf-4 nhr-153 nhr-120 nhr-239 nhr-118 nhr-35 nhr-66 ham-1 T26A8.4 nhr-209 nhr-48
R10E4.11 sox-2 zip-9 nhr-14 nhr-43 sox-3 nhr-2 nhr-17 sex-1 ahr-1 nhr-114 lin-14 nhr-208 aptf-3 nhr-8 nhr-116 ztf-3 nhr-64 nhr-38 zip-3 ztf-27 F26A10.2 nhr-69 nhr-76 nhr-207
nhr-154 nhr-152 sox-4 gmeb-2

GO term: DNA-binding transcription factor activity, RNA polymerase II-specific
A DNA-binding transcription factor activity that modulates the transcription of specific gene sets transcribed by RNA polymerase II.
Identifier: GO:0000981
Synonyms: RNA polymerase II transcription factor activity, sequence-specific DNA binding; RNA polymerase II transcription factor activity, sequence-specific transcription regulatory region DNA binding; sequence-specific DNA binding RNA polymerase II transcription factor activity
Parent terms: is a DNA-binding transcription factor activity
Child terms with annotated genes: DNA-binding transcription repressor activity, RNA polymerase II-specific (11); DNA-binding transcription activator activity, RNA polymerase II-specific (50); nuclear receptor activity (64)
